# PD242418

Organism: Homo sapiens
Source: Probes & Drugs

Targets (5):
- ALDH1A1 (aldehyde dehydrogenase 1 family member A1): biochemical pActivity 4.55
- HPGD (15-hydroxyprostaglandin dehydrogenase): biochemical pActivity 4.65
- HSD17B10 (hydroxysteroid 17-beta dehydrogenase 10): biochemical pActivity 4.5
- KDM4E (lysine demethylase 4E): biochemical pActivity 4.4
- TSHR (thyroid stimulating hormone receptor): biochemical pActivity 4.6
